# transverse

Organism: Homo sapiens
Source: Harmonizome dataset GeneRIF Biological Term Annotations
Set type: biological term
Association: gene-biological term associations from literature-supported statements describing functions of genes
Measurement: association by literature curation

Genes (22):
- PGR (progesterone receptor)
- ESR1 (estrogen receptor 1)
- ADORA2A (adenosine A2a receptor)
- CTH (cystathionine gamma-lyase)
- KRT1 (keratin 1)
- PPARGC1A (PPARG coactivator 1 alpha)
- B2M (beta-2-microglobulin)
- CRYAB (crystallin alpha B)
- FHOD1 (formin homology 2 domain containing 1)
- ANXA1 (annexin A1)
- APOA1 (apolipoprotein A1)
- ACTN4 (actinin alpha 4)
- CYP2J2 (cytochrome P450 family 2 subfamily J member 2)
- MTHFR (methylenetetrahydrofolate reductase)
- MYH7 (myosin heavy chain 7)
- TCAP (titin-cap)
- CD27 (CD27 molecule)
- KRT20 (keratin 20)
- AQP4 (aquaporin 4)
- ACTN1 (actinin alpha 1)
- KRT19 (keratin 19)
- MIR221 (microRNA 221)
